TMED10P1 (Homo sapiens): relations recorded in curated interaction databases

TMED10P1 interacts with MOV10 (BioGRID) [PMID 22658674].